Organism: Homo sapiens
Source: Gene Ontology annotations
Aspect: biological process
Evidence codes: IMP mutant phenotype

Genes annotated directly (1):
- CDH3 (cadherin 3): involved in, IMP PMID:22696062

GO term: negative regulation of timing of catagen
Any process that stops, prevents, or reduces the frequency, rate or extent of timing of catagen, the regression phase of the hair cycle.
Identifier: GO:0051796
Parent terms: is a negative regulation of hair follicle maturation; is a regulation of timing of catagen
Regulates: negatively regulates catagen
